Organism: Mus musculus
Source: miEAA, miRWalk GO mature

microRNAs (7):
- mmu-miR-30e-5p
- mmu-miR-143-3p
- mmu-miR-340-5p
- mmu-let-7b-5p
- mmu-miR-149-5p
- mmu-miR-181a-5p
- mmu-miR-138-5p

microRNA set: GO0008347 glial cell migration
